Organism: Homo sapiens
Source: TFLink, small- and large-scale evidence

Targets (16):
- ABCA6 (ATP binding cassette subfamily A member 6)
- ANXA2 (annexin A2)
- BLCAP (BLCAP apoptosis inducing factor)
- CCL28 (C-C motif chemokine ligand 28)
- COL4A4 (collagen type IV alpha 4 chain)
- ESR1 (estrogen receptor 1)
- FAM53A (family with sequence similarity 53 member A)
- GDAP1L1 (ganglioside induced differentiation associated protein 1 like 1)
- IAH1 (isoamyl acetate hydrolyzing esterase 1 (putative))
- MBOAT2 (membrane bound glycerophospholipid O-acyltransferase 2)
- NNAT (neuronatin)
- PDE5A (phosphodiesterase 5A)
- PTHLH (parathyroid hormone like hormone)
- SDCBP (syndecan binding protein)
- SYCE1 (synaptonemal complex central element protein 1)
- TMEM11 (transmembrane protein 11)

Transcription factor: SYNCRIP (synaptotagmin binding cytoplasmic RNA interacting protein)
